SK-HEP-1
Homo sapiens, Harmonizome dataset COSMIC Cell Line Gene Mutation Profiles

Human liver adenocarcinoma cell line; established from the ascites of a 52-year-old Caucasian man in 1971. (BRENDA Tissue and Enzyme Source Ontology, BTO_0003477)

Set type: cell line
Association: gene-cell line associations by mutation of gene in cell line
Measurement: gene mutation by data aggregation

Genes (267):
ABCA12 ABL2 ACSM5 ADAM10 ADAMTS2 ADAMTSL2 ADAR ADCY1 ADCY8 AFM AKAP13 ANGPTL5 ATP13A4 ATP2A2 AXDND1 AXIN2 BCL2L2 BDKRB1 BRAF BRF1 BSN CACNA1B CADPS2 CAMKK2 CAMLG
CARMIL1 CCDC141 CCDC144A CCDC144NL CCDC158 CCR2 CDC14A CDH12 CELSR2 CENPF CEP131 CES4A CKAP4 CLIP4 CLTRN CMYA5 CNOT1 COL5A1 COL6A3 COL8A2 COMMD1 CPNE2 CPSF6 CRABP1 CROCC
CSNK2A2 CUL1 CYP11A1 DCDC2 DCLRE1C DHX36 DLD DLG3 DNAH14 DNAH3 DNAI2 DND1 DOCK7 DSP DTX1 EDAR EED ENDOV ERAL1 ERBB4 ERCC2 ERN1 EVPL FADS6 FAM181A
FAT3 FBXL4 FCHSD2 FCN1 FEZF2 FGL1 FHIP2A FOXA3 FOXN4 FYCO1 GARRE1 GBP2 GDI2 GFPT2 GGA3 GIPC2 GNAT1 GNE GPD1L GPR137B GPR87 GPRC5C GRIN2C HAL HAUS1
HCAR3 HDAC9 HEMK1 HERC2 HINT3 HKDC1 HLA-C HLA-DRB1 IFI16 IFI30 IFT122 IL16 ITIH1 JMJD1C KCNN2 KCNN3 KIF20B KIF4B KRT72 L3MBTL4 LAMC1 LATS1 LCE2B LCE5A LEMD1
LEPROTL1 LINGO2 LRP1B LRRTM4 MAP9 MAPK8 MBD4 MCC MCM3AP MLLT6 MOGS MORC1 MSH2 MUC16 MUC17 MUC4 MYO5B NAPB NARF NBPF12 NCOR1 NECTIN2 NEFL NELL2 NEMP2
NF2 NLRP2 NRXN1 NTF4 NUP88 OR2J1 OR6P1 OR7D4 P2RX7 PARL PCDHA5 PCLO PDP1 PER3 PGLYRP2 PITPNM2 PLEKHA1 PLIN5 PMEL POC5 POTED PPFIA4 PPP1R15A PPP1R3A PPP2R1B
PPP6R2 PRICKLE1 PROM2 PRRT3 PTCH2 PTCRA RABL6 RB1CC1 RBM22 RFPL4A RNF213 RNF26 RNPEP ROBO1 RP1 RPS4XP21 RUSC1 SARS1 SDK2 SDS SEC16A SEL1L2 SEMA4B SEMA6A SGCD
SIGLEC5 SLC13A1 SLC25A47 SLC26A10P SLC35D1 SLC38A10 SLC45A1 SLC4A1 SLFN12L SMARCA4 SMC1A SORBS1 SPCS2 SPMIP8 SPRED2 SPTA1 STAB1 STARD9 STEAP4 STON1 STON1-GTF2A1L TCEA3 TCF7L2 TECPR1 TFDP2
TGM5 TLR2 TM4SF1 TMPRSS9 TPCN1 TRIM22 TRIM33 TRIM45 TRIM46 TRMT11 TSPAN10 TSPYL1 TTN UBC UBR2 USP15 USP19 VEGFB VIPAS39 VWA2 VWF WASL WNT3A XPNPEP1 YES1
ZCCHC2 ZMYND10 ZNF138 ZNF182 ZNF28 ZNF280A ZNF30 ZNF322P1 ZNF397 ZNF487 ZNF678 ZNF714 ZNF736 ZNF768 ZSCAN20 ZSWIM3 ZXDA
